Organism: Sus scrofa
Source: Gene Ontology annotations
Aspect: molecular function
Evidence codes: IEA electronic annotation

Genes annotated directly (1):
- BLVRA (biliverdin reductase A): enables, IEA

GO term: biliberdin reductase (NADH) activity
Catalysis of the reaction: bilirubin IXalpha + NAD+ = biliverdin IXalpha + NADH+ H+.
Identifier: GO:0106276
Synonyms: biliberdin reductase (NAD+) activity
Parent terms: is a biliverdin reductase [NAD(P)H] activity
